# Osteolineage cells, bone marrow

Organism: Homo sapiens
Source: Human Reference Atlas ASCT+B tables
Organ: bone marrow

Gene markers (9):
NCAM1, IBSP, BGLAP, SOST, MEPE, DMP1, COL1A1, RUNX2, SP7

Protein markers (3):
- Collagen I
- Osteocalcin
- TNAP (Tissue-nonspecific alkaline phosphatase)

Located in: Bone marrow
